# response to muscle stretch

Organism: Canis lupus familiaris
Source: Gene Ontology annotations
Aspect: biological process
Evidence codes: IEA electronic annotation

Any process that results in a change in state or activity of a cell or an organism (in terms of movement, secretion, enzyme production, gene expression, etc.) as a result of a myofibril being extended beyond its slack length.

Genes annotated directly: involved in, IEA (4):
- ANKRD1 (ankyrin repeat domain 1)
- RYR2 (ryanodine receptor 2)
- SLC8A1 (solute carrier family 8 member A1)
- SLC9A1 (solute carrier family 9 member A1)

Further genes annotated to more specific terms (3):
CAV3, CSRP3, TCAP

Identifier: GO:0035994
Parent terms: is a response to mechanical stimulus
Child terms with annotated genes: detection of muscle stretch (3)
